# intracellular (part 1 of 3)

Organism: Homo sapiens
Source: Harmonizome dataset COMPARTMENTS Text-mining Protein Localization Evidence Scores
Set type: cellular component
Association: protein-cellular component associations from automated text-mining of biomedical literature
Measurement: association by text-mining

The living contents of a cell; the matter contained within (but not including) the plasma membrane, usually taken to exclude large vacuoles and masses of secretory or ingested material. In eukaryotes it includes the nucleus and cytoplasm. (Gene Ontology, GO_0005622)

Genes (8224):
INS, DNAH8, TP53, AKT1, CASP3, CD4, ESR1, TNF, SOD2, FOS, DECR1, ALB, CALM1, CALM2, CALM3, CAT, BAX, JUN, MGAM, MTOR, IL1B, SRC, POMC, PPARG, AR,
HSPA4, TGFB1, PGR, ACP3, CCND1, NR3C1, PARP1, NFKBIA, EGFR, GSTA1, ALPP, ALPL, ALPG, GSTA4, GSTA2, GSTA3, IL6, CDH1, CD34, PCNA, H3-3B, H3-3A, GPX1, ERBB2, H3-7,
PTGS2, STAT3, FN1, MPO, GPX4, GPX5, ANXA5, ICAM1, IGF1, BCL2L1, TF, PPARA, CASP8, CREB1, HRAS, GCG, CSN1S1, TH, NGF, SST, GUSB, CASP9, GOT2, FTH1, FTL,
TAC1, GLB1, IL2, ADCY2, NOTCH1, KNG1, GFAP, LEP, NPY, HLA-B, TLR4, CTSD, PTH, HSP90AA1, GNRH1, TXN, ENO2, TPM1, MAPT, LYZ, SYP, DNTT, NOS3, GAPDH, PLA2G1B,
RAC1, ABCB1, CDKN1A, MAPK8, CALCA, RAC3, HMOX1, ATM, PRL, CTSB, STAT1, JAK2, CDKN2A, PRTN3, HDAC9, NPS, TFRC, CDC42, INSR, RNASEH2A, CARD17P, MAP2, CD79A, RYR1, CRH,
FGF2, BDNF, PRKN, CSF2, NPPA, HIF1A, PTEN, GSR, GOT1, IFNA1, MB, CCL2, BIRC5, KRAS, HBA2, G6PD, MDM2, NPR1, CDK2, CCK, ACTG1, VEGFA, PTPN11, CXCL8, REL,
HBA1, RHO, CD68, MMP9, H2AC18, H2AC19, H2AC20, GUCY2C, REN, CTSS, AHR, MDH1, MDH2, TRH, PLN, NCAM1, H2AX, VCL, CD44, BRCA1, EDN1, TNFSF10, ODC1, RELA, ACHE,
VCAM1, NES, CFTR, VDR, SMAD2, EIF2AK3, ACTB, BCL2, ACE, HK1, HNF4A, PKM, FASLG, TLR2, HSPD1, CHAT, MYLK, ESR2, ANK1, CDK1, TOP1, TSPO, CALR, GJA1, HMGB1,
PRKDC, CS, MBP, DNM2, GLUL, PYGM, TUBA1A, PYGB, PYGL, MYD88, CALB1, PTPA, AIFM1, SIRT1, CHGA, ITGAM, MAPK3, MAP4, H4C13, H4C16, PRF1, BECN1, H4C3, H4C2, H4C1,
H4C6, H4C5, H4C4, H4C12, H4C11, H4C9, H4C8, H4C15, H4C14, NFAT5, RPS6KB1, AVP, TNNT2, ATP4A, IL1A, CDK4, ZHX2, PKLR, ATP12A, TYR, MMP2, SMAD4, TSC2, IRS1, CYP1A1,
CCNB1, XIAP, EIF4E, LCK, TAT, EIF2S1, CD40, MYOD1, DDIT3, VIP, FGF1, XPO1, CCR5, SMAD3, CYP2B6, ELANE, IDH2, CTRL, MAPK14, VWF, SYK, AFP, KLK3, IL4, TG,
PVALB, TNFRSF1A, APOE, DHFR, ATP11A, LTF, F8, NTS, MYC, EZR, KRT7, RIGI, RAD51, CA2, DMD, XBP1, LAMP1, EIF4EBP1, GRP, EGR1, TTN, CRP, NFE2L2, PTPN3, PTPN12,
BCL2L11, TERT, MYH6, TLR9, GSK3B, CANX, RB1, CDH2, CD19, IL10, FASN, HNRNPC, NR1H4, NOS2, GSN, PLEK, CALB2, PTPRD, GAST, NT5E, PFKM, CD38, GRB2, TJP1, HDAC1,
CAST, APP, GZMB, FOXO1, DES, NRAS, CAV1, MBTPS1, NR1I2, MYOG, IRF3, HNRNPDL, FOXP3, TYMS, SELE, PXN, ACO2, LGALS4, DIABLO, CDKN1B, LDLR, HSPA8, PPIG, GHRL, HPGDS,
CALD1, CD86, SMUG1, HTT, AKR1B1, CTSL, TLR3, GAL, ADA, SREBF1, SLC2A1, NLRP3, DNMT3B, FOXM1, NSF, LAP3, HLA-A, CTNNB1, RBFOX3, NOD2, RPS6, VIM, TRPV1, ERVW-1, RARS1,
GAD2, ERN1, P4HB, EEF2, CHEK1, EEF1A1, GBA1, IL3, ATF4, APAF1, MSN, FYN, SLC8A1, F2, B3GAT1, XRCC6, HLA-C, RYR2, EPO, UCP2, GHRH, KEAP1, KRT8, KAT5, PRNP,
SCARB1, LMNA, ABCG2, DICER1, NQO1, HSP90B1, KCNMA1, BCR, SMARCA4, THY1, ATF6, CREBBP, CHRNA4, PLCG1, HNF1A, OGT, UCP1, CD40LG, CYP2E1, ATG5, ATP2A2, ITGA2, HBE1, PLK1, NR1I3,
DNMT1, IGHV3-30, CD36, ELAVL1, TNNI3, PDGFB, RAC2, LEPR, CASQ2, SP1, CNR1, CASR, CD69, SRY, GSTM2, GCK, EIF4G1, NANOG, TNFRSF11B, CXCL10, CBL, NGFR, RET, CASQ1, SELP,
PDYN, RDX, CXCL12, WT1, HSF1, AURKB, ITPR1, TRAF6, PDE4A, OPRM1, ADCYAP1, PLG, STIM1, EPB41, MKI67, DBH, HBB, NPM1, SCARB2, FURIN, CBS, IKBKB, SHH, GGT1, KRT20,
BRCA2, CD5, LYN, CCL3, SRF, FBP1, DDX19B, CAMK2G, CYP3A4, PFN1, IGF2, NUCLEOLIN, MYB, PTHLH, MRE11, PRDX5, NFATC1, MET, NR3C2, PSEN1, M6PR, UBE2H, NF1, C5AR1, SOCS3,
PLA2G4A, HPR, TFAM, KRT5, MUC1, PLAU, G6PC1, SPP1, NR5A1, JAK1, TLR7, ITPR3, OGDH, EDNRA, IRF1, IGF1R, KRT18, BCHE, HBG2, EPOR, CD80, IVL, HCRT, MLH1, LGALS3,
GSTP1, P2RY2, MSH2, CRYZ, STAR, IL2RA, LIG4, APOB, STAT6, HSD3B1, NDUFAB1, SKP1, SMARCA2, PFN2, GRM5, CTCF, B2M, ADRB2, CA4, LIPE, ANXA2, GDNF, CRYAB, FKBP1A, KRT14,
RNASE1, BGLAP, RUNX2, PGK1, GATA4, F3, SMAD7, ABCA1, MSH6, SYN1, AGO2, ALK, FGFR1, PC, FADD, DCTN1, MYO5A, IFNB1, MACROH2A1, NEFH, SOX2, VCP, BCS1L, HMGCR, SERPINB1,
GRIN2B, CDK5, OCLN, AXIN1, RBPJ, FLT1, FUT4, PPARD, F2R, CYB5A, RPTOR, PFN4, PLIN1, AGRP, NME2, ATIC, LPL, H2AB2, P2RX7, HP, PSMC6, SKP2, BIRC3, GRIA1, ORAI1,
H2AB1, EZH2, GAA, GLS2, MUC5B, H2AZ2, GSS, GNA11, H2AC8, H2AC4, PENK, LAMP2, MACROH2A2, GPI, SQSTM1, ABCC3, CP, SUCLG2, SDF4, GRM1, NOD1, H2AC11, UCP3, H2BC1, H2AC12,
NFIX, H2AJ, H2AC17, H2AC14, H2AC7, MLANA, VASP, HTR1A, CTLA4, DLL1, GNA15, ARPP21, H2BC7, H2BC4, KAT2B, H2BC5, H2BC26, H2BC18, H2BC9, UGT1A1, ATG7, GCLC, GLS, MATK, NFIC,
ITGA2B, RAD50, RELB, RARA, PORCN, BMP2, RXRA, PCK2, DNASE1, NKX2-1, EEA1, YY1, CYP1A2, MAOB, GHR, PCK1, RAB1B, CTSC, NPC1, PROM1, BTK, MECP2, GLI1, ARF3, MAOA,
SAR1A, BIRC2, S100B, CLEC2B, PGF, RICTOR, PTPN1, SPTB, POR, TAP1, HSPA5, TRPC1, PTCH1, IGF2R, ANXA1, WNT3A, CD63, CDC20, PPP1R12A, TNFRSF1B, PLIN2, PCLAF, CTSG, STK11, GNAQ,
MMP1, HNRNPA1, CD7, DRD2, DCX, CTTN, RAP2B, CD33, ATR, APOBEC3G, POLI, SCN2A, IDH1, FSCN1, PKD1, CDH5, YBX1, SERPINE1, FLNA, LGALS1, FMN1, TRAF3, TTR, CA9, NEFM,
CDX2, TYRO3, NFKBIB, TARDBP, KITLG, TBP, FOXP2, FBLL1, DNAJB1, PML, KDR, PLAT, MCM7, TIA1, SMPD1, CASP7, PABPC1, ARF1, DPP4, NCOA1, EEF1A1P6, PTGER4, ILK, VAV1, PPY,
LOX, TACR1, HDAC2, FLG, RAD52, PI3, UBE2S, DCK, IRS2, FGFR2, ADM, XRCC4, CTSK, TNFSF13B, RAG1, KCNJ11, ERBB3, CAPN2, AQP2, CLEC10A, PTMS, CXCR4, CUL1, HDAC6, FUS,
KRT19, WAS, SREBF2, TRPC6, ITGB3, PDE5A, CARTPT, PPIA, ARF6, ALOX5, PTGS1, CD22, BACE1, FDX1, CCN2, PTPRC, CDK9, LEF1, AGER, ETS1, SRSF1, NTF3, TPI1, CASP2, BAG1,
MNX1, STAT2, CAMK2B, PTGDS, MMUT, CA3, CDC25C, HBD, HDAC3, ABCC1, NFIA, STX1A, TIMP1, CREM, S100A9, TRPC3, ARRB1, RHEB, THPO, GABBR1, MARCKS, AGT, NOX4, ABCC8, PTS,
EDA, IDO1, SHBG, SIRT3, MAP1B, NR0B2, GRIN2A, FBXO32, UGT1A9, SEBOX, MX1, CA1, JUND, KLF4, LDHA, CCL5, FXN, MITF, FLT3, PRLR, MAPK1, ATP7A, FKBP4, SYT1, SLC18A2,
BMP4, PTGES, SHMT1, CSN3, GATA3, THRA, GLA, CSF1R, ARSA, BCL6, CRHR1, CLEC3A, SERPINA4, SIRT2, SLK, BFSP2, MAP1LC3B, HPRT1, PAK1, ACR, MAPK9, HEXA, UCN, BUB1B, CYP7A1,
SRSF2, UGT1A8, CDSN, ERBB4, MARS1, MYEF2, NFIB, MEFV, UGT1A5, UGT1A10, UGT1A4, EWSR1, APC, UGT1A7, HSD17B6, ATF3, KLF10, SEPTIN5, MIF, PNMT, HSD11B1, TGFBR2, SERPINA6, HAMP, OXTR,
DNM1L, TNS1, PAX2, ACTA1, SULT2A1, SCD, PIK3C2A, PYY, CDK6, COMT, STAT5A, TYK2, MCM2, RACK1, FANCD2, NCOR1, HK2, GSTM1, DMRTA1, DSP, CSNK2A1, SELENOS, MRC1, FABP4, STAT5B,
JUP, AIF1, UBE2K, RAG2, OTC, FOSB, MIB1, DAXX, MECOM, IRF7, CNTF, CABIN1, CR1, APOA1, CORT, CCR7, CSN2, NF2, ENDOG, RNASE3, CACNA1S, PLA2G2A, SERPINB6, RBP1, PTBP1,
RALA, IL1RN, SOX9, GOLPH3, PNPLA2, BANF1, SULT1A1, VHL, RIPK1, YME1L1, CXCL1, AOX1, NR0B1, SLC4A1, PPARGC1A, ITGAL, ADK, CCR2, RAB3A, PPIF, POLG, MUC2, F2RL1, CXCR2, NPHS1,
LPA, PIWIL1, ARRB2, ARSH, HSD11B2, ACKR1, CD83, SLC35A2, DAG1, PHB1, TRPV4, FES, CTNND1, MFN2, GAP43, MARCHF7, BCL10, GADD45A, SPHK1, PIK3CA, SELL, CTSA, CRAT, ABL1, ENO1,
HNRNPK, CPEB1, JAK3, FOSL1, CMA1, PPBP, CST3, HDC, TPH1, CCND3, SAG, AGXT, NME1-NME2, TAGLN, NPPC, TOP3A, HSPA1A, SNRNP70, HTR3A, HNRNPA2B1, AQP4, GPER1, WRN, BMI1, CSK,
MYH9, PAPSS1, ACLY, SCP2, MSTN, TNC, TRAC, UGT1A3, CDA, GH1, ULK1, CDC6, TGM2, DAO, KIF11, NDUFB11, PSMD4, UNG, CCL13, GAD1, SNAP23, OGG1, MMP3, ALDH2, PAX6,
DNMT3A, SLC25A16, RAB27A, THBD, RAB1A, PNP, TGM1, S100A4, ARHGDIA, TYMP, TGFB2, CCKBR, JAG1, NFE2, CD276, PROS1, CXCL9, SERPINA1, AKT2, SLC6A4, MYF5, BNIP3, CASP6, PRKD1, TSC1,
AICDA, SGK1, MCM8, ATXN3, AGTR1, CLOCK, EMD, IL18, MMP7, NUMA1, TPM3, CADM1, MYL12A, IAPP, SLC2A2, ATP2A1, IL17A, GATA2, CYP1B1, MTR, PKN1, PDGFRA, MAVS, GJB2, LIG3,
PER2, DLD, QDPR, ZEB1, CDC25A, DROSHA, PRC1, DNAH9, MME, ZKSCAN7, CENPB, HNF1B, NEB, TSG101, TLR5, HMGA2, HMGA1, COPS5, DYRK1A, SMO, CD99, NEDD4, TXNRD2, SFTPB, CCKAR,
DKK1, ERCC1, PDGFRB, LATS1, SLC1A2, EPHX1, CKM, IDUA, GZMA, WNT1, CEBPB, CD27, BBOX1, PKD2, ITGB2, FOXO3, LPO, CSH2, CCND2, TRIM21, TGFBR1, LRP2, AMD1, HSD17B1P1, SLC4A4,
PPP2CA, LRRK2, FECH, MPL, THRB, KCNJ2, MYL2, GYPC, HDAC4, GTF2B, MCF2, ANPEP, PRDX1, MYBPC3, TERF1, APBB1, CNTLN, SCG2, CXCR3, RELN, CCNT1, PPA1, FSHR, PPP1CA, NOTCH4,
TBX21, WNT5A, PIK3C3, SLC17A6, NAMPT, CISH, EPS15, TKT, VAPA, TICAM2, SPTA1, TAPBP, XRCC1, TBK1, DDC, RFC2, PF4, MAP3K5, AMPH, IFNG, RUNX1, ATP5PO, LIG1, HMGB2, CAMP,
ACO1, ID1, CD9, TRPM7, MYCN, NEUROD1, NDUFA1, PGRMC1, SPARC, PDLIM7, LORICRIN, RHOB, CYLD, TCF3, TRPA1, HLA-DRB1, LMAN1, SMN2, MC4R, ESRRA, CEBPD, KDM1A, DVL1, SLC17A7, CRABP2,
CSH1, NPC2, DBI, IDE, AMELY, ACOX1, SP100, HBEGF, CRK, CCL4, EIF4B, CCR3, PRDX6, HSPA9, FMR1, AURKA, IRAK1, XPC, FBXW7, MYO6, MMP14, CYBA, IL5, MYH11, DCT,
NHERF1, ENGASE, GALC, GNE, NR5A2, VDAC1, ALLC, NME4, GFER, RGN, PMEL, IARS1, CHKA, RNASEL, HTRA2, RASA1, IL7R, XPA, CD163, CLU, PPT1, MVP, FAAH, EIF2AK4, UBE3A,
PTGIR, NELFCD, KRT1, INA, AMELX, NME3, MAF, CD81, GGT2P, FPR1, MC1R, EDN3, MMD, ESAM, S100A8, MGAT5, MMP10, CD24, AXIN2, CYP2D6, ATP2C1, RBP2, ABCC2, LCN2, SP6,
GYPE, NPPB, SHMT2, CA7, LBR, SRI, HLA-G, MARK2, CA6, CD247, COX4I1, SNRPA, CXCR1, CA12, GHSR, MAP2K1, PLA2G6, CYGB, VAMP2, CA13, EDNRB, SUV39H1, BUB1, PPP4C, LMNB1,
CLPP, E2F4, CYP2D7, TRADD, GJB1, LDHB, AP2M1, SUMO2, MEN1, TSKU, ROCK1, IQGAP1, TGOLN2, AGA, MAG, PDPN, FCGR1A, NOX1, ALAS1, XDH, ME3, PABPN1, CD209, CUL3, PTER,
RAB8A, ATG12, TXNRD1, ANXA7, PSMB10, CSNK2B, SNORA29, RYR3, ESPL1, ANG, CSF1, SMARCB1, PLK4, CLDN7, UBB, THBS1, IKBKG, RPS6KA1, CHGB, ATP6V0A1, MYH7, NCOA2, HLA-DMA, PSIP1, SLC18A3,
RRM1, SULT1E1, NLRC4, MEF2C, RPS19, MYOCD, IGFBP3, ADRB1, USF1, DDB1, TRIM37, SPG7, FABP3, FEN1, BPI, NTSR1, TFE3, AIM2, STING1, FSCN2, HEXB, LRP5, GRK2, EPHX2, GCH1,
LALBA, CPB1, HDAC5, SIRT6, RNH1, GLO1, TK1, CLDN1, ME1, ADORA1, FOXA2, CD1D, MALT1, MTHFR, UGT1A6, IMMT, TIMP2, PPP1R14A, CAV3, TRAF1, DYNC1H1, RPS16, SUMO3, PSEN2, PTTG1,
TXNIP, PRM1, SLC5A5, CA14, SULT1A4, MYBPC1, RAN, PAFAH1B1, STAT4, GNRHR, SLC11A2, LARS1, AP1M2, IFNA2, RETN, BRD4, KCNQ1, SMPD2, ACTN4, MMP13, NOTCH2, LY96, TRPC4, RAF1, MT-ATP8,
CBX5, STC1, SARS1, CLIP1, MGAT4C, ITGB1, FOLH1, CENPC, PEBP1, CENPE, NGDN, RGS2, AMACR, SPX, UBE2N, TLR8, DNAH5, KLRK1, FPR2, AHCY, CTSH, HCK, ARHGAP1, CENPV, SLC17A5,
NAT1, SORD, NOTCH2NLA, NR1H3, NEDD4L, DYNLL1, CDKN1C, GPR162, LRP6, HGS, CD46, ALDH1A1, OLIG2, RIPK4, ABCG1, FGF7, FST, RFC1, TYRP1, GLP1R, LRPAP1, CSF3R, FSCN3, RGS4, ITGB4,
NUMB, GNAS, PCNT, PAX8, SLC25A17, CDT1, PARG, MAP2K4, ZNF135, FGFR3, PRMT1, HFE, ISG15, ID2, PSAP, SCGB1A1, GRN, AIRE, SLC6A7, SLC1A3, VPS4A, PIN1, PAX5, JAG2, CYP11B2,
PPP3CA, NR4A1, ARHGEF1, TFAP2A, PRDX2, MEA1, CPE, NGB, TLR1, OAT, PAH, RPS27A, IL13, MRAP, KIT, CYP2C9, RARB, TRDN, PPP1CC, GRM2, FOXA1, COX5A, SRP54, ZYX, DUOX1,
MGP, INCENP, KHDRBS1, PHB2, UQCRFS1, PKD1P6, B3GAT2, ALAD, SDHB, NRG1, STMN1, CA8, KRT86, PREP, MDC1, PPP3CB, FANCA, HGF, P2RX2, AQP1, TSHR, MLXIPL, FCGR2A, HRH1, RPL11,
GLRX, KMT2A, TRPC5, CNOT2, SEC61A1, COL1A2, S100A6, RPS6KA5, DNM1, SAMHD1, HVCN1, KRT10, OPA1, ITGA4, RIPK2, CDK7, ARNT, HADHA, PLIN3, PAX7, AGO1, TNFRSF10B, NOS1, CDC7, COIL,
CIB1, CYP27B1, SIRT5, SERPINE2, ISL1, RAD21, AREG, TPO, NDUFA5, CASP4, ACP2, VEGFC, SCN8A, CLN3, NR2F2, PRKAR1A, WEE1, STXBP1, ERCC2, ACAN, SFTPC, EXO1, GC, LDB3, CAMKK2,
NOTCH3, ATN1, ADRA1B, CSTB, VAMP3, PAX3, FOXO4, CDC14A, SIRT4, BMP7, ACSS2, ANXA4, LDHC, RPE65, UBA52, NRF1, SOCS2, APEH, HLA-E, PNMA2, CALCR, ASXL1, CA5B, APRT, KCNA5,
ZBTB16, MOG, ZP3, POU5F1, NR4A2, BCL3, CDIPT, ISG20, MTTP, FBXO17, DNAH14, DNAH12, KISS1, RFC5, DUOX2, SERPINC1, PNOC, PPP1CB, GSTT1, MRPS7, RFC4, RNF31, CES1, FKBP5, SAT1,
BST2, GLI2, RO60, CD79B, CYCS, EPX, SDC2, MIXL1, BSG, PLA2G10, PNPT1, RPL5, AK1, IDS, S1PR1, LTA, GJB6, ASS1, ABCC4, UTRN, RFC3, PYCR1, CST4, CCL20, GP2,
GNLY, SERPINH1, DDX47, IRF6, PLD2, KISS1R, PPP1R15A, RPS3, UGCG, ADSL, GSTT4, TNFSF11, ADAM17, ATF2, UBC, MIR21, ATG16L1, NOG, DLG1, PRODH, GMNN, CCR1, TST, CHRM3, SETD1A,
CEACAM1, NFKB1, SSTR2, ABCB11, LHCGR, STX4, GNPAT, PPEF1, FLNC, TOMM20, ADH5, ITGB7, PAOX, CASK, GABARAP, FCGRT, PRKD3, CYP19A1, ST8SIA2, KDELR1, C3, YAP1, ATP7B, TWIST1, CRYAA,
SIRT7, GPHN, ROCK1P1, CD58, UBE2D2, COASY, CRYGD, RAD18, LAMA3, ME2, THRSP, ELAVL3, ACAA1, ITGB8, TRPM8, NEFL, HAND2, AVPR2, CCNA2, SMC3, HNMT, RASSF1, PTAFR, SOS1, ATRX,
SDC1, RCC1, GRIA2, NTF4, ETV4, DMPK, L1CAM, TAF8, U2AF2, MFN1, CFD, KLHL27, HYOU1, SMN1, RCVRN, CYTH1, CA5A, CNTN5, CD47, UBTF, ICAM3, GZMM, SMAD5, FGD1, MYO7A,
ITGB6, ADCY10, GLDC, LCT, DSPP, PIGR, AKR1A1, MAP2K3, ANO1, ERCC4, RPIA, RBX1, CFL1, SLC9A1, SLC11A1, PPP2CB, COA8, ADRA1D, TGFB3, HOMER1, TSHB, AKAP1, CD59, CFLAR, PTGDR,
PDE4D, DUT, CYP26A1, NFYA, NXF1, HMBS, TBX1, SIAH1, LIMK1, HSPB1, SELPLG, SUMO1, PPP5C, PRDX3, APPL1, ANXA6, AANAT, PCSK9, FHIT, MBNL1, HMGB3, ACAT1, ADAM10, DDIT4, CDC25B,
STS, KARS1, CENPS, GCLM, ADAR, EIF5, EP300, FKBP2, P2RX4, MCOLN1, IFNAR2, FPGS, GATA6, PDHX, BAG2, LCP2, CTSE, CLCN3, PPP3CC, HAO2, XRCC3, ALAS2, CPT1A, PARK7, ADORA2A,
RRM2, CYP20A1, MAP4K5, RTN4, PPP6C, PTPN6, SDC4, NAPA, HAO1, BBS2, GLI3, SFN, TPMT, GRIA4, FGR, MPIG6B, CRYGS, RING1, KCNJ3, CYP2A6, ASPH, FDXR, PIP, TMSB4X, ACE2,
ACACA, STAU1, SCN3A, BCKDHA, KCNC1, DGAT1, RBP3, ESRRG, RPS14, UTS2, SH2D1A, HSP90AB1, S100G, ASCL1, CIITA, TOPBP1, CLPB, OXT, EPCAM, P2RX1, NONO, USF2, KLHL2, IL7, DLK1,
PMS2, YWHAQ, NECTIN1, RAB5A, RPL32, CKB, MMP11, GUK1, SYVN1, KRT81, PLS1, NUP153, HNRNPU, HSPA1B, ATP2A3, NMU, EIF4G2, NPR3, HEXD, PTK2B, FABP6, CUL5, PDIA3, PIK3CG, SATB1,
NDRG1, CARS1, HSD17B4, EVPL, UGP2, MYLK3, IGFBP1, FZD1, HADH, KRT16, CLCA1, TLK1, LDHAL6A, MSRA, KCNN4, TWNK, CDC45, POLL, RANBP2, TXN2, ATOX1, NRL, ADAMTS2, RAB11A, IGKV1-17,
HSPB8, SLC6A1, SLC10A1, SFRP1, HPX, TRPM4, MAPKAPK2, MGMT, AKAP13, TIMELESS, RDH11, AK6, SMAD6, TCHH, E2F1, SCN10A, MMP8, TRAF2, S100A10, SIK1, MYOC, CPA6, PGM1, HMX1, PTGES3,
KIF3A, CLCA2, ZEB2, BDP1, SIRPA, PER1, REST, CAPN3, CRX, PRRC2A, TNFAIP3, MTM1, FDFT1, IL15, CLCA4, MTA1, NRIP1, PRP4K, SLC26A4, MT2A, TPM2, RPL13A, HAS1, PLP1, MCAM,
FLOT1, NEXN, CD55, TCN2, STK4, PANX1, NFATC3, ELP1, DHODH, CXCL2, CNP, PLK2, REV3L, NUP98, SLBP, ATP2B2, HTRA1, AQP5, FXYD1, RHD, CAPNS1, ITK, PMP22, KCNA1, ALDH3A2,
IFI30, UBA1, ATP2B1, ROCK2, INHA, TOP2B, FGF4, TFF1, SLC7A11, HRH2, IFNGR1, ADRA2A, GRK1, IRF4, CKMT1B, HOXA9, ADRA1A, MUS81, TMEM11, ARG2, BBC3, DGUOK, KYAT1, NMT1, ARSB,
AKR1C1, ASRGL1, NLE1, KLF1, MFGE8, GADD45B, CAV2, PLD1, SET, TDO2, NUTF2, OLR1, PBX1, UPF1, TOMM40, NAGLU, DNAJC5, GPBAR1, POLDIP3, DDX21, TIAM1, GDF5, CD3G, SLCO1B1, EIF5A,
IMPDH1, EPM2A, RAPGEF3, PDCD4, HEY1, ACTA2, MEF2A, GIP, CNOT1, PDC, ILF3, CEL, CSF2RA, AHSG, S100A1, ATXN1, PHF1, RBSN, CARM1, TPX2, FH, DUSP6, SOD1, CALCOCO2, TPP1,
H6PD, SIL1, SORT1, NPHS2, DGCR8, DBF4, ANGPT1, FRY, RBMS1, DCN, ERCC5, WARS1, ADH1A, SLC30A1, SSTR1, PRMT5, PFKFB3, SRGN, C1QBP, SI, GAB2, GALK1, AMFR, STX2, TAL1,
RAP1A, SP7, RAE1, COLQ, DHX9, AXL, POU5F1B, ABCD1, ARHGEF12, KCNJ10, GRM4, ASNS, BTC, KRT17, LHB, TJP2, KCNA2, LAT, CD74, SKAP2, USH2A, PARD6A, DNASE2, KLRD1, BUB3,
SDHD, IRGM, TP53INP1, ABHD14A, HES5, TRIM5, SPAG9, RANBP1, RUNX3, MC3R, SH2D3A, MCM3, WWOX, MPZ, GK, NPTXR, MED1, PDSS1, GAN, TXNDC9, CD6, SOCS1, DUSP1, CCL19, TRPV6,
TPT1, MYF6, TFEB, ZMPSTE24, PAM, FDPS, PGD, HPSE, STX6, GUCY2D, SCN4A, KCNA4, PPIB, GGH, MYO1A, SLC29A1, PLCG2, PEX14, ACOT1, IRF9, NFATC2, SCN5A, ARHGAP35, MUC6, PDPK1,
TNFRSF11A, CRKL, RFX1, BCKDHB, ACKR5, RPS2, FHL2, SUZ12, ANGPT2, ETS2, BAG3, ERAP1, SLC25A3, KL, LGMN, AARS1, SOD3, TREH, PLCB1, BARD1, PTH1R, DHRS9, DBN1, PSENEN, DCTN2,
BPGM, KLRC1, SNAP91, ACACB, NR2C2, KPNA2, SEMA3A, SPAST, VLDLR, CELF1, FCGR2B, LIFR, MOGS, PGAM1, FGFR4, TBXA2R, SLC25A20, GPC3, PIDD1, CELSR3, CD3D, CDC34, CLIC1, CENPF, SH3GL2,
NPTX2, SULT1A3, AMH, SV2A, S1PR2, GPX3, ALDOA, CGB8, ACTG2, ADSS2, PRKAR2B, CYP2C19, IFNAR1, PNLIP, NEK2, MPG, FANCC, SETD2, CBLIF, PTN, CGB3, TALDO1, CTNS, STK38, SOX10,
NAIP, PHYH, RPS12, NR4A3, AKR1C3, OPTN, EPHA4, PTK2, TES, CTH, BDKRB2, SYNPO, TMBIM6, DPAGT1, PINK1, TIRAP, KIF5B, ENTPD5, SLC16A3, WAPL, SPO11, VIPR1, MYBPC2, EMP2, PSMA7,
DPYD, NLRP1, OSBP, CAMK4, TFPI, SNCA, PTGES2, TRPV2, THOP1, ELOB, CTBP1, TMPRSS15, FGF8, ADO, MARK3, ECE1, ELOC, CD2AP, MCAT, RAD9A, G3BP1, CKAP5, DEK, CGB5, CGB7,
GTF3C1, AQP3, FABP7, KCNJ8, YIPF1, ZFY, ADD1, YWHAE, OGA, AZU1, REV1, F9, APLP2, TUBB, DIO2, RAB3D, NIPBL, LGALS7, RLBP1, CD48, HCN2, UBD, SMARCA5, AOC3, EPHB2,
CHD1, DYSF, RCAN1, COL18A1, SLC6A2, RPL22, ADCY6, NFYB, HNRNPD, ASGR1, NNT, CUL4A, B4GALT6, ANLN, TRPV5, IL1R1, S100P, USP7, CBX3, GALP, ASGR2, ALYREF, ARG1, HM13, PIAS1,
IL2RG, CKMT2, KCNN3, CCL17, HAND1, ATP6AP2, MLN, CCL11, ADIPOR1, CRHR2, APOC3, OSM, ESRRB, PROK2, CCNB2, SNRPN, MSX2, NFKB2, CCL21, VAMP8, EHHADH, SCG5, TLR6, PRIM1, CUX1,
STIM2, BAD, ESCO2, HSF2, SLPI, POLR2A, UMOD, CD2, GJC1, SKI, RORA, EIF2B5, CSF3, TMBIM4, CSPG5, SDHC, PGC, P2RX3, CYP2J2, GDF15, SLC32A1, CTNNBIP1, FLI1, TYROBP, PDX1,
MKNK1, SRPX2, TMOD4, UHRF1, LPIN1, NDC1, COL1A1, SIN3A, ST13, DAP, MYH2, DVL2, SGSH, NR6A1, NRP1, ATF1, GFI1, POT1, EIF2S2, GJD2, ID3, DPYSL2, SLC5A7, DLG4, SLC27A1,
MYOM2, TIMM23, RNASE2, GRPR, PRM2, MICA, ISCU, LTB4R, MYO1C, LRBA, H1-1, MAN1B1, ABCB4, IRAK4, CYP11B1, CCNE1, YKT6, AFDN, TPP2, PSMB5, KLK7, PLOD1, CCL8, ALDH1B1, IFI16,
GLUD1, CCN1, DPP7, NRGN, SCAP, PDE3B, ACSL1, CNN1, ITPR2, PTPN13, FGF21, SPHK2, SEC13, CHMP2A, WNT11, PCDH11X, MLYCD, LMNB2, TRAF5, SLC16A4, FGF19, RNF8, ALDOB, BSN, IRF2,
NRCAM, CHIT1, KRT9, SRR, SH2D3C, RAB2A, DERL1, P2RY6, SSTR3, POLH, IL11, HSPE1, HOXD9, TPR, FFAR1, HDGF, PICK1, ASAH1, MYO1E, MUC4, SDHA, MDK, ATG3, OTX2, IVD,
FABP5, JUNB, SNCAIP, NR2E3, HBZ, STOM, MAT1A, SNRNP200, ITGA5, CDC37, PARP2, TSLP, SLC8A2, CDC27, FOXL2, LIF, DEFB4A, SMTN, LMO2, MIP, SLC1A5, CXADR, CUL2, NUP214, SYCN,
MEIS1, YWHAB, SSTR5, ZFPM1, IREB2, CHD4, CRY1, CCR6, PEPD, GRIP1, KIF1A, CX3CR1, PGAM2, MLX, WFS1, PCBP2, SMARCC1, SSB, ABCA3, ACTN2, CHCHD4, DAZL, JMJD6, SERPINB8, CX3CL1,
CLDN5, ADIPOR2, NMB, PELP1, YARS1, TOX, SERPINB2, AGPS, ERP29, TUB, PSME3, CASP10, EPHA2, PRMT2, CSTA, DKC1, TRIM24, POLM, KCNJ5, TEF, OAZ1, FOXJ1, SMURF1, HEXIM1, S100A11,
SLURP1, SGO1, PDE4B, PSMD14, FAT1, CYBB, TSN, TOP2A, MX2, PRKG1, IL32, CASD1, FOXG1, DDX6, PCDH11Y, STMN2, RPL3, GPT, XRCC2, RUNX1T1, KIF23, PCBP1, SRRM1, FLNB, EIF6,
RAD17, CKMT1A, KCNJ12, FER, USP9X, NAGA, FKBP10, DYNLT1, STAB2, HEATR6, GTF3A, GTF2I, STIP1, PITX2, CILK1, HSPBP1, CTF1, NCSTN, ACTC1, SYN3, MRTFA, BDH1, FGF10, OCRL, HMOX2,
TOB1, NFATC4, NPB, BIN1, EXOC3, MSH3, HNRNPL, HAVCR1, CBR1, ABCA4, CXCL5, TRPC7, NFKBIE, DHDH, TP63, GCDH, INPP5A, UBE2I, MEF2D, FUT2, TRPM3, IDH3B, SOX17, SP3, SRP19,
PDHA1, SUPT5H, ENPEP, CYB5R3, GDF9, CGA, INSIG1, HADHB, CSRP3, RPL10A, NPLOC4, TFF3, GCGR, RPL7, HDAC11, MTDH, PROX1, SPI1, SPRY1, NPTN, HCFC1, CLSPN, GRIK1, SETDB1, KCNAB2,
RAD23B, S1PR3, RNGTT, UBE2G2, PRSS1, IL4R, CHRM2, CDK8, VDAC2, KPNA1, POTEF, RHOD, CD1B, MYBL2, GALNS, SYCP3, VIL1, FBXL20, TCF7, BEST1, RAPGEF1, DAB2, RGPD3, CEACAM6, HTN3,
UNC13B, SAA1, MYL3, OPRL1, IBSP, DOCK1, RPA2, ZP2, GNAT3, TCF7L2, MNT, BTRC, METAP2, PDXK, PRSS3, CDH23, SGPL1, MAEA, DLG3, ACT, KCNJ1, PIAS4, SLC9A3, CRABP1, FOLR1,
TCF4, DACH1, CEACAM8, SPTAN1, CFH, MAN2B1, CD82, SURF1, A1BG, TINF2, NIN, POTEI, ASL, GRM7, HPGD, MYH1, LGALS3BP, BDKRB1, CLPS, EFNA5, HAT1, RANGAP1, CPSF1, CYP21A2, ABAT,
PISD, CLDN4, PRDX4, QARS, BMPR2, TDG, LNPEP, DNA2, IL33, EIF2AK2, ADCY8, KLF2, KLRB1, SMARCA1, MYOT, SQLE, MN1, RCOR1, CETN2, E2F3, SACS, DSG1, F5, DDX5, BCAP31,
EFNB2, ELAVL2, NHLRC1, CFB, H1-5, RARG, PRPF19, WNK1, CXCL11, PYCARD, PTK7, PRLH, ROM1, MCM4, MCHR1, ISYNA1, DDB2, LGR5, KRT13, TECTA, KRT6A, PROS2P, HAX1, FTO, ARHGEF7,
PDE3A, ATXN2, SERPINA5, NPEPPS, SLN, TNP2, ETV6, RPGR, CNBP, PCSK6, HIPK2, EIF5B, GPX2, CNTN2, CYP11A1, ALDOC, IFT88, VGF, KIF4A, PIGA, CYSLTR2, ADRB3, EGR2, MVK, CUBN
